# KLF14 (KLF transcription factor 14)

Organism: Homo sapiens
Source: ChEA3 tissue library, other lower GI
Content: genes co-expressed with the factor in samples of this tissue

Co-expressed genes (300):
RPL7P18, AL356585.1, AL356585.2, AC004556.1, PRAMEF22, TBC1D3P2, RP11-93L14.1, RP11-361M4.1, RPS4XP18, KRTAP24-1, RPL23AP85, ZFRP1, TMEM151A, RP13-147D17.1, HSPE1P8, CTD-2576D5.3, TRAV38-2DV8, CTD-2158P22.1, GVINP2, RP11-50D9.1, NACAP7, OR7E102P, PHB1P3, RPL31P49, RP11-479A21.1,
RP11-25H11.1, RPL21P134, CLEC2L, PSMA2P1, RP3-323B6.1, RP5-1041C10.3, RP11-829H16.2, RP11-24M17.3, RSL24D1P1, BRINP2, NUTF2P2, HSPD1P1, ATP5F1AP2, RBM46, RP11-215D10.1, RP11-420H19.3, LDHBP2, RPL7AP11, RPL37P3, RPL23AP24, CST11, CCIN, LGALS1, ACTG1P12, ALG3P1,
PCDHA12, RP11-771F20.1, RHOT1P1, RP11-626A5.2, RP11-141C7.3, EIF4A1P1, RPL23AP25, SLC22A13, RPLP2P1, RPL6P21, RPS6P21, CTB-47B8.1, CDH2, GAL3ST3, AC087499.5, VSNL1, RP11-157J24.1, RP11-342F17.1, SCRN1, BP-21201H5.1, ALPK2, AC254944.1, COL11A1, LSM3P3, RP11-577H5.5,
AMOTL2, STARD6, RPS24P16, OR2W3, HOXA5, SAMD4B, UCHL1, ACTN4, CTC-432M15.3, AJUBA, HEG1, SPOCK2, RNASEH1P2, ATP5F1AP3, MAP1B, HOXC13, CALHM4, PRAMEF34P, RP11-548K12.4, CTC-534B23.1, OR2T3, MAGEC1, LRRN4, TRIM43, RGS7,
TRBV7-4, SLC7A5, TRIM49C, PCDHA1, ASTN1, CCN2, IGFL1P1, SOSTDC1, PRAMEF2, KRT75, CRIPTOP7, LEUTX, TRIM53AP, RP11-529A4.4, IGFL1, AC090774.2, MAGEC2, SBK2, TRIM49, FLG, GJA8, SSX1, TRIM53CP, CTD-2127O16.2, FOXR2,
MAGEA12, RP11-807H22.6, CDK15, RP11-554D14.4, TRIM53BP, CLDN16, AC009237.17, AC009238.7, PRIMA1, LONRF2P1, RP11-432M8.17, SUMO2P1, SSX2, EYA4, AC104057.1, NKAIN1, PRDM13, RP11-415I12.2, H2AZP4, YBX1, CDH6, MRGPRX1, AC009237.16, DHFRP1, TRIM49D1,
RP1-253B10.1, RP11-432M8.11, MRPL45P1, TRIM51BP, MAGEA11, CT47A7, RP11-688H10.1, WFDC9, KRT6A, RP11-252I13.1, RP4-789D17.4, MYL7, CTC-459F4.7, SLC6A15, AC093698.4, MARK2P5, TAF9P3, SELENOV, AC002075.3, GLI3, PRAMEF8, OR13K1P, FTLP3, FKBP9, RPL35AP21,
PDSS1P2, PRAMEF27, PRAMEF5, HMGN1P17, TRBV5-7, CCNI, GTF3AP2, CLDN1, SOD2P1, ABHD17AP5, AC005758.1, TRBV5-4, TENT5D, RP11-734J24.1, AMBN, SH3KBP1, FKBP1AP2, TRBV5-8, NPM1P41, ABLIM1, RP11-554D14.3, RP11-322L17.1, RP11-480D4.4, RP11-811I15.1, WNT10A,
RP11-366M4.19, TRBV7-7, RP11-746M1.2, MRPL49P2, EPCIP, TARDBPP1, MTND2P23, RPL35P2, MAGEA3, UPK3B, AC009238.8, RPL32P33, PRAMEF12, RP11-134E15.1, KIRREL1, SYS1-DBNDD2, TRIM48, ATF4P1, ATF4P2, H2BW1, UBTFL3, NXPH4, SCGB1C2, H2AC9P, ASNS,
APLP1, MRAS, MBD3L2, RP4-775C13.3, BCRP9, TERF2, GYG1P2, RP11-432M8.9, KLK5, RPL7AP14, GPR45, AP000705.6, RP11-321E2.8, RPS18P9, RASSF8, FSCB, SH3BP4, OR2T2, CARS1P2, OVOL3, KRT80, RP11-447G11.1, OR1F1, CALHM5, RPL24P7,
AC104389.32, SSU72L6, RP11-560I19.2, AC018738.2, PDCL2, RP1-179P9.3, PLK2, OR5AW1P, FADS1, AC079741.2, GRID2, DLX4, ATP6V1E1P1, CLIC4P1, AC006987.4, SLC41A1, ZIC2, RP3-455J7.3, OR2T11, RBPMS2, RP11-548B3.3, RP11-1O7.1, RP11-698E18.1, FAT2, TEX36,
RP11-123C21.1, PCDHGC4, CTC-463N11.1, RPE65, KRTAP19-7, PRPF19P1, RARRES2P8, RP11-478L17.1, SSU72L1, TBX20, RP11-321E2.13, GLIS2, RP11-25D10.2, AK3P3, CH17-12M21.1, RP1-273G13.1, AC090094.1, SSU72L4, OR7E19P, RDH8, WFDC10A, MBD3L3, GAL3ST2, RPL31P61, RP11-344E13.1
